Oocyte, Ovary
Homo sapiens, CellMarker 2.0

Cell Ontology: CL:0000023
Papers: Bovine mater-like NALP9 is an oocyte marker gene. Molecular reproduction and development 2005 (PMID 15892040) | Identification of novel, clinically correlated autoantigens in the monogenic autoimmune syndrome APS1 by proteome-wide PhIP-Seq. eLife 2020 (PMID 32410729)
Tissue: Ovary
Condition: normal

Marker genes (3):
- NLRP5 (NLR family pyrin domain containing 5): experiment (PMID 32410729)
- DDX4 (DEAD-box helicase 4): experiment (PMID 32410729)
- NLRP9 (NLR family pyrin domain containing 9): reported as NALP9; experiment (PMID 15892040)
